# MDA-MB-231

Organism: Homo sapiens
Source: Enrichr library DepMap WG CRISPR Screens Sanger CellLines 2019
Set type: genes whose CRISPR knockout reduces the fitness of a cancer cell line
Resource: https://depmap.org/

Genes (337):
ABCD3, ABHD17A, ACER1, ACO2, ACSL4, ACTR3, ACVR2A, ADHFE1, AGAP5, AHCY, AK3, AK4, AKTIP, AMD1, ANKRD36, ANLN, ANXA3, AP1S2, ARHGAP11A, ARID4B, ARPC3, ASH2L, ATAD5, ATP5MF, ATP5MGL,
ATP5PD, AVPR1A, BCAP31, BDP1, BNIP3, BOLA3, BRAT1, BRD7, BRD8, BTAF1, C12orf75, C18orf32, C1GALT1, C9orf78, CAD, CASTOR3P, CCNB1, CCNC, CCSER1, CD86, CDK12, CDS2, CELSR2, CENATAC, CEND1,
CEP290, CEP57L1, CFAP20, CFL1, CHPT1, CIMAP3, CIRSR, CKS2, CLOCK, CMC1, CMTR1, COIL, CORT, COX20, COX6A1, COX7C, CPSF4, CRIP3, CRIPTO, CRISP1, CTAGE9, CTPS1, CUL1, DDX1, DDX11,
DDX3X, DDX55, DEFB103B, DEFB104A, DEFB128, DHX33, DLST, DNAJA1, DPCD, DPPA3, DPY30, DRD5, DSTN, DYNLL1, EEF1G, EIF1AY, EIF2B1, EIF4G1, EIF4G2, EMC3, EXOG, FAM91A1, FBLIM1, FCGR1A, FITM2,
FMC1-LUC7L2, FNTB, FOSL1, FPGS, FTSJ3, GABARAP, GAPDH, GLTP, GNAQ, GOT2, GPR160, GPX4, GSTA5, GTF2H2, GTF3C3, GTF3C4, GTF3C5, GYG1, H2AZ1, H2BC5, H3C15, HBS1L, HIGD2A, HIKESHI, HMGN5,
HNRNPD, HNRNPF, HNRNPM, HSBP1, HSCB, HSP90B1, IDH3A, IDI1, IFNL2, IGLON5, INTS14, INTS15, INTS5, IPO7, ISY1-RAB43, KANSL1, KIF20A, KMT5A, KRTAP12-4, KRTAP5-8, KXD1, LAGE3, LCE5A, LENG1, LENG8,
LGALS9C, LIAS, LRRK2, LYRM7, MAD2L1BP, MCMDC2, MCPH1, MED26, METAP1, METAP2, MICOS10, MMS19, MOCS2, MPRIP, MRPL10, MRPL45, MT1A, MT1B, MT1H, MT1M, MYH9, NACA, NAMPT, NASP, NDOR1,
NDUFS5, NEK2, NELFA, NELFE, NFYA, NOL11, NOLC1, NOP53, NOP9, NRBF2, NUP58, OGDH, OSBP, P2RY10, PA2G4, PAF1, PARL, PAXBP1, PDCL2, PDSS1, PELO, PERP, PFAS, PFDN5, PFN1,
PGAM1, PGK1, PHC1, PHF10, PHGR1, PIGH, PIP5K1A, PLEKHM1, POLR2M, POLR3D, PPAN-P2RY11, PPP1CC, PPP1R14B, PPP2CA, PPP2R3C, PPP2R5C, PPP3CB, PRDM10, PROS1, PRP4K, PSG2, PSMC5, PSMG1, PTBP1, PTK2,
PTMS, PUM3, RAB1B, RAB6A, RAB7A, RAP1B, RBM28, RBM48, RBM7, RCN1, RFC1, RFPL4A, RNF8, RPAIN, RPL36AL, RPRD1B, RPS19BP1, RTEL1, RWDD4, SARNP, SART1, SCG5, SCGB1C1, SDHB, SELENOK,
SERTM1, SFTA2, SHLD2, SIGLEC11, SLC25A26, SLC25A38, SLC25A5, SLC39A10, SLC44A5, SLC4A7, SMS, SNRPC, SNX13, SREK1IP1, SRP14, STIL, STK24, STRADB, SVBP, TACC3, TBCC, TCEAL7, TGIF2-RAB5IF, THG1L, TIMCC,
TIPARP, TLK2, TMEM230, TMEM242, TMEM258, TMX2, TNFRSF8, TOMM20, TOX4, TPTE2, TRIM38, TRIM49, TRIM61, TRMT11, TRPM7, TSHB, TUBG2, TVP23C-CDRT4, UBE2G2, UBE2N, UBE2S, UBIAD1, UFC1, UGT1A6, UMPS,
UQCR11, UQCRC2, UQCRH, UROD, USP1, USP12, USP36, VCX2, VDAC2, VPS37A, WAPL, WDR46, WDR48, WDR7, WDR73, XAGE3, YPEL1, YWHAE, YWHAZ, YY1, ZC3H18, ZCCHC10, ZNF141, ZNF143, ZNF236,
ZNF285, ZNF486, ZNF559, ZNF559-ZNF177, ZNF571, ZNF574, ZNF593, ZNF622, ZNF658, ZNF706, ZNF730, ZNHIT6
